jaundice
Homo sapiens, Harmonizome dataset GeneRIF Biological Term Annotations

Yellow pigmentation of the skin or sclera due to bilirubin, which in turn is the result of increased bilirubin concentration in the bloodstream. (Human Phenotype Ontology, HP_0000952)

Set type: biological term
Association: gene-biological term associations from literature-supported statements describing functions of genes
Measurement: association by literature curation

Genes (17):
UGT1A1, IL1B, PRLR, HMOX1, IFNL3, IL25, TNF, GH1, SPTAN1, BLVRA, GSTM1, IL6, G6PD, GSTT1, SPTB, CCN2, IL10
